Organism: Arabidopsis thaliana
Source: AGRIS AtRegNet

Confirmed direct targets, activated, PMID 23825216 (1):
HAK5

Transcription factor: ddf2 (AT1G63030)
